# Protein phosphatase 3 regulatory subunits (PPP3R)

Organism: Homo sapiens
Source: HGNC gene groups

PPP3R subunits direct the substrate specificity of protein phosphatase 3 catalytic (PPP3C) subunits.

Members (2):
- PPP3R2 (protein phosphatase 3 regulatory subunit B, beta)
- PPP3R1 (protein phosphatase 3 regulatory subunit B, alpha)

Identifier: HGNC group 697
